MAFB
Homo sapiens, miEAA, TransmiR Transcription factors precursor

microRNAs (3):
hsa-mir-639, hsa-mir-4485, hsa-mir-506
